GO term: chloride:bicarbonate antiporter activity
Species: Bos taurus
Database: Gene Ontology annotations
Description: Enables the transfer of a solute or solutes from one side of a membrane to the other according to the reaction: chloride(in) + HCO3-(out) = chloride(out) + HCO3-(in).
Identifier: GO:0140900
Synonyms: bicarbonate:chloride antiporter activity; chloride:hydrogencarbonate antiporter activity
Parent terms: is a solute:inorganic anion antiporter activity; is a chloride transmembrane transporter activity; is a bicarbonate:monoatomic anion antiporter activity
Child terms with annotated genes: sodium,bicarbonate:chloride antiporter activity (3)
Aspect: molecular function
Evidence codes: IBA biological aspect of ancestor; IEA electronic annotation; ISS sequence or structural similarity

Genes annotated directly (7):
- SLC26A11 (solute carrier family 26 member 11): enables, ISS
- SLC26A2 (solute carrier family 26 member 2): enables, IBA
- SLC26A3 (solute carrier family 26 member 3): enables, IBA; IEA
- SLC26A4 (solute carrier family 26 member 4): enables, IBA; IEA
- SLC26A5 (solute carrier family 26 member 5): enables, IBA
- SLC26A7 (solute carrier family 26 member 7): enables, IBA; IEA
- SLC26A8 (solute carrier family 26 member 8): enables, IBA

Genes annotated directly: enables, IEA (4):
SLC4A3, SLC4A1, SLC4A2, SLC4A9

Further genes annotated to more specific terms (2):
SLC4A10 SLC4A8
